Organism: Homo sapiens
Source: Harmonizome dataset HMDB Metabolites of Enzymes
Set type: metabolite
Association: protein-metabolite associations by manual literature curation
Measurement: association by literature curation

Genes (34):
- APOA1 (apolipoprotein A1)
- APOA4 (apolipoprotein A4)
- APOA5 (apolipoprotein A5)
- APOB (apolipoprotein B)
- APOC3 (apolipoprotein C3)
- APOE (apolipoprotein E)
- CD36 (CD36 molecule (CD36 blood group))
- CEL (carboxyl ester lipase)
- CES1 (carboxylesterase 1)
- CETP (cholesteryl ester transfer protein)
- CPT1A (carnitine palmitoyltransferase 1A)
- CPT1B (carnitine palmitoyltransferase 1B)
- CPT2 (carnitine palmitoyltransferase 2)
- DGAT1 (diacylglycerol O-acyltransferase 1)
- DGAT2 (diacylglycerol O-acyltransferase 2)
- LIPA (lipase A, lysosomal acid type)
- LIPC (lipase C, hepatic type)
- LIPE (lipase E, hormone sensitive type)
- LIPF (lipase F, gastric type)
- LIPG (lipase G, endothelial type)
- LPL (lipoprotein lipase)
- MGLL (monoglyceride lipase)
- MOGAT1 (monoacylglycerol O-acyltransferase 1)
- MOGAT2 (monoacylglycerol O-acyltransferase 2)
- MOGAT3 (monoacylglycerol O-acyltransferase 3)
- MTTP (microsomal triglyceride transfer protein)
- P4HB (prolyl 4-hydroxylase subunit beta)
- PLB1 (phospholipase B1)
- PNLIP (pancreatic lipase)
- PNLIPRP1 (pancreatic lipase related protein 1)
- PNLIPRP2 (pancreatic lipase related protein 2 (gene/pseudogene))
- PNPLA3 (patatin like domain 3, 1-acylglycerol-3-phosphate O-acyltransferase)
- PNPLA4 (patatin like domain 4, phospholipase and triacylglycerol lipase)
- SLC27A1 (solute carrier family 27 member 1)

Set: TG(22:1(13Z)/20:5(5Z,8Z,11Z,14Z,17Z)/20:4(5Z,8Z,11Z,14Z))
Link: http://www.hmdb.ca/metabolites/HMDB51856
